# cone cell pedicle

Organism: Bos taurus
Source: Gene Ontology annotations
Aspect: cellular component
Evidence codes: IEA electronic annotation

A specialized axon terminus which is produced by retinal cone cells. Pedicles are large, conical, flat end-feet (8-10 micrometers diameter) of the retinal cone axon that lie more or less side by side on the same plane at the outer edge of the outer plexiform layer (OPL).

Genes annotated directly (2):
- SLC32A1 (solute carrier family 32 member 1): located in, IEA
- MPP4 (MAGUK p55 scaffold protein 4): located in, IEA

Identifier: GO:0044316
Synonyms: cone pedicle
Parent terms: is a axon terminus
